Organism: Homo sapiens
Source: Enrichr library Rummagene kinases
Set type: gene sets mined from supplementary tables of open-access papers
Resource: https://rummagene.com/

Genes (32):
- ABCF3 (ATP binding cassette subfamily F member 3)
- ADAT3 (adenosine deaminase tRNA specific 3)
- AFF2 (ALF transcription elongation factor 2)
- ASB7 (ankyrin repeat and SOCS box containing 7)
- ASIC4 (acid sensing ion channel subunit family member 4)
- CEP20 (centrosomal protein 20)
- CRPPA (CDP-L-ribitol pyrophosphorylase A)
- DLD (dihydrolipoamide dehydrogenase)
- DVL2 (dishevelled segment polarity protein 2)
- FBXO46 (F-box protein 46)
- FKBP2 (FKBP prolyl isomerase 2)
- GAREM1 (GRB2 associated regulator of MAPK1 subtype 1)
- GPR176 (G protein-coupled receptor 176)
- INVS (inversin)
- LYPLA2 (lysophospholipase 2)
- MCMBP (minichromosome maintenance complex binding protein)
- MICU3 (mitochondrial calcium uptake 3)
- MIDEAS (mitotic deacetylase associated SANT domain protein)
- MINPP1 (multiple inositol-polyphosphate phosphatase 1)
- NAP1L4 (nucleosome assembly protein 1 like 4)
- NPRL2 (NPR2 like, GATOR1 complex subunit)
- PIK3IP1 (phosphoinositide-3-kinase interacting protein 1)
- RALA (RAS like proto-oncogene A)
- RBBP9 (RB binding protein 9, serine hydrolase)
- RCSD1 (RCSD domain containing 1)
- RP9 (RP9 pre-mRNA splicing factor)
- SASS6 (SAS-6 centriolar assembly protein)
- SLC9A5 (solute carrier family 9 member A5)
- TADA3 (transcriptional adaptor 3)
- TMEM167B (transmembrane protein 167B)
- TMEM35A (transmembrane protein 35A)
- XPR1 (xenotropic and polytropic retrovirus receptor 1)

Set: PMC9691391-7945884.f3.pdf-154-ENSG00000130669 PAK4
Study: PMC9691391
